Torso signaling pathway core components (TORS-C)
Drosophila melanogaster, FlyBase signaling pathways

Identifier: FBgg0000937
Parent terms: subgroup of Torso signaling pathway (TORS)

Members (22):
bcd, cic, clos, cnk, csw, dos, drk, Dsor1, fs(1)M3, fs(1)N, gro, ksr, Ptth, Raf, Rap1, Ras85D, rl, Shc, Sos, tor, trk, tsl
